increased vascular endothelial cell number
Mus musculus, Mouse Genome Informatics, Mammalian Phenotype annotations of single-gene genotypes

greater than normal number of cells lining the vasculature

Identifier: MP:0006056
Parent terms: is a abnormal vascular endothelial cell morphology

Genes whose perturbation gives this phenotype (6):
- Itgb8 (integrin beta 8): Itgb8<tm1Lfr>/Itgb8<tm1Lfr> PMID:12050137
- Braf (B-Raf proto-oncogene, serine/threonine kinase): Braf<tm1Zim>/Braf<tm1Zim> PMID:9207797
- Sox18 (SRY (sex determining region Y)-box 18): Sox18<Ra-Op>/Sox18<Ra-Op> PMID:19429912
- Ptprj (protein tyrosine phosphatase receptor type J): Ptprj<tm1Taka>/Ptprj<tm1Taka> PMID:12588999
- Pdgfrb (platelet derived growth factor receptor, beta polypeptide): Pdgfrb<tm1Sor>/Pdgfrb<tm1Sor> PMID:11331305
- Pdgfb (platelet derived growth factor subunit B): Pdgfb<tm1Cbet>/Pdgfb<tm1Cbet> PMID:11331305
